BTBD7 (Homo sapiens): relations recorded in curated interaction databases

BTBD7 interacts with CUL3 (IntAct/BioGRID) [PMID 21145461, 35563538]; INSIG2 (BioGRID) [PMID 32322062]; KLHL14 (BioGRID) [PMID 33961781]; NCL (IntAct/BioGRID) [PMID 30021884]; RECQL4 (BioGRID) [PMID 29229926]; TOP3B (BioGRID) [PMID 35748872]; VIRMA (BioGRID) [PMID 29507755]; XPO1 (BioGRID) [PMID 26673895]; YTHDC1 (BioGRID) [PMID 34048709].